# cellular response to epinephrine stimulus

Organism: Macaca mulatta
Source: Gene Ontology annotations
Aspect: biological process
Evidence codes: IEA electronic annotation

Any process that results in a change in state or activity of a cell (in terms of movement, secretion, enzyme production, gene expression, etc.) as a result of an epinephrine stimulus. Epinephrine is a catecholamine that has the formula C9H13NO3; it is secreted by the adrenal medulla to act as a hormone, and released by certain neurons to act as a neurotransmitter active in the central nervous system.

Genes annotated directly: involved in, IEA (5):
ATP2B4 KCNQ1 RYR2 SIRT2 SLC9A1

Identifier: GO:0071872
Synonyms: cellular response to adrenaline stimulus
Parent terms: is a cellular response to chemical stimulus; is a response to epinephrine
